Tukel syndrome
Homo sapiens, Enrichr library Rare Diseases AutoRIF ARCHS4 Predictions

Set type: genes associated with a disease
Resource: https://amp.pharm.mssm.edu/geneshot/

Genes (200):
ABL1 ACTG1 ACTL6B ACTR1A ADAM33 ADAMTS7 ADGRA2 AFAP1 ANTXR1 APBB1 APP ATAT1 ATCAY B4GALNT4 BASP1 BLCAP C14orf132 CD248 CD276 CDH2 CDK16 CELF3 CEMIP CEP170 CHRNA3
CKAP4 CLASP2 CLMP COL12A1 COL16A1 COL1A1 COL1A2 COL6A1 COL6A2 COL6A3 CRMP1 CSNK1E CTIF CYTH2 DBN1 DCC DCHS1 DCLK1 DCTN1 DDR2 DKK3 DOK4 DPYSL3 DPYSL4 DPYSL5
DYNC1H1 EFEMP2 EHD2 EIF4G2 ELAVL4 EMILIN1 ENO2 EVC EXOC7 EXT1 FBLN1 FBLN2 FBLN5 FEZ1 FKBP10 FNBP1L FRMD6 FSCN1 FSTL1 FXYD6 GAS6 GDAP1L1 GDI1 GNG2 GPC1
GPR176 GPRIN1 GPSM1 GREM1 GSTA4 HAND2 HSDL1 IGFBP6 IGFBPL1 INA ISLR2 JPT1 KIAA1549 KIDINS220 KIF1B KIF3C KIRREL1 KLC1 L1CAM LOX LOXL1 LRP1 MAB21L1 MACROH2A2 MAGED1
MAGED4B MAP2 MAP4 MARCHF4 MARCKSL1 MATCAP1 MEGF8 MEIS3 MLLT11 MMP2 MRC2 MRGPRF MTCL2 MXRA8 NFATC4 NGRN NLGN2 NREP NSG2 PAFAH1B3 PARVA PCBP4 PCDHB2 PCDHGB6 PCDHGB7
PCOLCE PDGFRB PFN2 PHOX2B PLPPR2 PLXNA1 PNMA1 PODXL2 PPP2R1A PRRX2 PRSS12 PSG5 PTK7 PTMS PTPRS PXDN RBFOX2 RCN2 RCN3 RECK RET RGMB ROBO1 RP3-403A15.5 RTL6
RTL8C RTN1 RUFY3 RUSC2 SAMD14 SCARF2 SCRN1 SEPTIN11 SH3BP4 SH3PXD2A SLIT3 SPTAN1 SSC5D ST8SIA2 STMN2 STMN4 STOX2 SYDE1 SYT11 TAGLN3 TBX2 TCAF1 TENM3 THY1 TIMP2
TLX2 TMEFF1 TMEM119 TMEM35A TNC TNFRSF11B TRIO TTYH3 TUBA1A TUBB TUBB2A TUBB2B TUBB2BP1 TUBB3 UBA1 UBE2E3 UCHL1 USP11 VASN VAT1 VEGFC VIM WNT5B WSB1 YWHAQ
